Organism: Homo sapiens
Source: ChEA3, GTEx co-expression library
Content: the 300 genes whose expression follows the factor's most closely across GTEx samples

Co-expressed genes (300):
TNRC6C PCBP4 RBFOX2 BICD1 ANKRD6 GARNL3 ARVCF SKI KIAA1614 SLC26A10P PHF2 ZNF528 MPRIP HECTD2 NFIX CROCCP3 TRIM3 RUFY2 LINC01772 RUSC2 RUNX1T1 ZBED8 MINDY2 LRCH3 NPR2
NRIP2 LIFR-AS1 ZFP2 ZNF25 POU6F1 RNF146 ZNF568 FAM66C ZFP37 SEPTIN7P2 ZBTB41 ASH1L MICAL3 ZNF471 ZSCAN26 ZNF781 ZFP28 NXPH3 PCDHB18P ZFPM2 TRPC1 DAB2IP RBFADN MAP3K12 ZDHHC12
PRELID1 MAB21L1 TLE2 LURAP1 KPNA5 ANKH CPLANE1 MTCL2 TTC21B TERF1 MICAL2 CUX1 KLHDC1 KIDINS220 ZMYND11 MECP2 ZSCAN30 COL13A1 PPP1CA PRRT2 ZNF34 TRDMT1 ARHGEF17 ICA1L MPDZ
PDE1A CAPRIN2 ADD1 CLK4 ZNF704 RASGEF1C CBX7 GPATCH8 UBAP1L STARD4-AS1 SYNE1 KMT2A ANK3 ZDHHC17 SLC50A1 ABRACL ZNF549 ZNF615 LINC00304 NLGN2 SPIN3 ALS2 CYP2U1 SGCB ZNF793
PGBD1 ZNF521 SLC35A2 PLD5 PCDHB6 LYPLA2 CDC42BPA ZNF248 LAS1L PKD1 LUC7L3 PPP4C KLHL3 ZNF302 APH1A NFIA DIP2C ERC1 SCAMP2 CCDC175 CAPZA1 SLC35F4 GRIK2 HECTD4 WSCD2
GPRASP1 POLR3F DIXDC1 PCDHGA5 PGLS MORN1 SALL2 RELN ZNF337 ZNF354C APRT EZH1 GNPDA2 COASY ZNF461 PRELID3A CLASP2 MPDU1 NRXN3 STK16 ZBTB10 VN1R1 SCRN1 CCDC82 ZBTB4
PLCB4 CDH7 RPAP2 ZNF566 RALGAPA1 EPC2 VSX1 C20orf203 ZNF827 DENND2D SKOR1 MTCL1 ARPC3 ZNF702P RTL5 ZDHHC15 ADAM22 TMEM102 ZIC3 KCTD2 MICU3 ZIC5 H2AZ2 PCDHB10 VAMP8
ZNF493 NUP50 ARHGAP21 SF3B5 HACE1 PTCHD1 PDE6C CDH15 PPFIA4 TEN1 COX20 PAX6 GPR173 TRANK1 SHF DTX3 USP47 ZNF585A PSD4 PHEX-AS1 ZNF251 LMAN2 ZIC4 SYT2 RNF112
GRIN2C CACNA1A MAPK13 EN2 ZNF382 TAS2R14 RGS11 STXBP5L ZNF470 EPDR1 ZNF285 DACT1 ZNF217 USP45 ZNF175 ANKRD13B MIR124-1HG SRSF9 CNPY1 PCDHB17P TRIM14 MAP1B ZNF767P TXNDC16 B4GALNT1
TBC1D22A ZNF596 VPS25 PSMB8 KLC2 ETV1 PCDHB4 C3orf18 ZNF727 GABRA6 TMEM179B TRIM67 PCDHGC4 RAB9B MEGF11 ZNF660 DNAAF9 CNTN4 NBEA L1CAM HERC2 GGT7 MTERF4 GPR137C VAMP4
CBLN1 RPRD1A APBB1 ZNF534 TRIM9 CECR2 ZNF286B ERP29 CDR2L ZIC2 LCA5 ZNF157 ARHGEF25 RIMKLB SCN2A ZNF835 TRPM3 ENO2 SLC24A5 CYB561D2 HDX EXOSC10 NPFFR1 POU2F1 TOP2B
RBSN AKT3 FSTL5 ZNF529 SRRM4 TARS3 BARHL2 SLC31A1 NAPRT ZNF441 CERS5 MYT1 KCNK9 ZDHHC24 ZNF540 TTLL7 NREP PTPRD MMP24 APEX2 NEUROD1 KCNC1 ARMC8 GPALPP1 TMEM145

Transcription factor: ZNF532 (zinc finger protein 532)
